# positive regulation of catabolic process

Organism: Pseudomonas aeruginosa PAO1
Source: Gene Ontology annotations
Aspect: biological process
Evidence codes: IMP mutant phenotype

Any process that activates or increases the frequency, rate or extent of the chemical reactions and pathways resulting in the breakdown of substances.

Genes annotated directly (4):
- PA0133 (HTH-type transcriptional activator BauR): involved in, IMP PMID:21622750
- dhcR (transcriptional regulator DhcR): involved in, IMP PMID:19406895
- gbdR (protein GbdR): involved in, IMP PMID:17951379
- cdhR (CdhR family transcriptional regulator): involved in, IMP PMID:19406895

Further genes annotated to more specific terms (4):
- sspB (ClpXP protease specificity-enhancing factor)
- cbrB (two-component response regulator CbrB)
- rppH
- pruR (proline utilization regulator)

Identifier: GO:0009896
Synonyms: positive regulation of breakdown; positive regulation of catabolism; positive regulation of degradation; up regulation of catabolic process; up-regulation of catabolic process; upregulation of catabolic process
Parent terms: is a positive regulation of metabolic process; is a regulation of catabolic process
Regulates: positively regulates catabolic process
Child terms with annotated genes: positive regulation of protein catabolic process (1); RNA destabilization (1); positive regulation of mRNA catabolic process (1); positive regulation of L-proline catabolic process (2)
